Organism: Homo sapiens
Source: Harmonizome dataset HuBMAP ASCT+B Annotations
Set type: cell type
Association: gene-cell type associations from curated genetic association studies
Measurement: association by various assays and literature curation

Genes (9):
- SERPINF1 (serpin family F member 1)
- GZMB (granzyme B)
- CD14 (CD14 molecule)
- NCAM1 (neural cell adhesion molecule 1)
- AXL (AXL receptor tyrosine kinase)
- CD19 (CD19 molecule)
- FCGR3B (Fc gamma receptor IIIb)
- IL3RA (interleukin 3 receptor subunit alpha)
- JCHAIN (joining chain of multimeric IgA and IgM)

Gene set: Bone marrow_CT2_Plasmacytoid Dendritic Cell
Link: http://purl.obolibrary.org/obo/CL_0001058
